Organism: Arabidopsis thaliana
Source: Plant Cistrome DAP-seq (O'Malley et al. 2016)
Assay: DAP-seq on native, methylated leaf genomic DNA
Peaks: 521
Target rule: peak summit from 1,000 bp upstream to 200 bp downstream of the gene start

Genes with a peak near their start (143):
AFB2, AFB3, AGL99, AIB, ALF4, ALF5, ARF10, ARF2, AT1G01260, AT1G04625, AT1G05540, AT1G19394, AT1G19396, AT1G20130, AT1G21440, AT1G21940, AT1G21950, AT1G25360, AT1G26270, AT1G33710, AT1G43667, AT1G49700, AT1G64100, AT1G67238, AT1G69250,
AT1G75360, AT1G77992, AT1G79630, AT2G01010, AT2G01023, AT2G01300, AT2G01310, AT2G03505, AT2G05910, AT2G07213, AT2G14710, AT2G14846, AT2G16250, AT2G18220, AT2G18938, AT2G19146, AT2G21130, AT2G27402, AT2G35200, AT2G37435, AT2G37960, AT2G45685, AT2G46040, AT2G46050, AT3G03360,
AT3G15900, AT3G19010, AT3G21910, AT3G30805, AT3G43990, AT3G45510, AT3G51440, AT3G51530, AT3G51540, AT3G53075, AT3G54830, AT3G58330, AT3G59470, AT3G60340, AT3G60910, AT3G66654, AT4G03292, AT4G03635, AT4G03940, AT4G09810, AT4G10510, AT4G16765, AT4G17310, AT4G19980, AT5G01050,
AT5G10340, AT5G11090, AT5G13620, AT5G14230, AT5G19480, AT5G24313, AT5G25280, AT5G26360, AT5G27440, AT5G28500, AT5G41120, AT5G41612, AT5G43190, AT5G46105, AT5G53144, AT5G53150, AT5G53570, AT5G66052, ATATH8, CCB3, CCR1, CCR2, CRK37, CYP705A19, CYP78A10,
EMB1687, EMB2816, FC2, FLA10, FLA8, FUS3, GASA2, GRP7, HAT3, HB16, HB23, HB30, HB34, HB6, LARP1b, MAPKKK5, MBAC1, MK, NDL2, NTL8, OVA9, OZF1, OZF2, PCK1, PI4K GAMMA 7,
PUX4, RA-5, RABB1C, ROC1, ROC3, ROC5, SDG38, SR1, STS, TAS1A, TIR1, TRS120, TUA3, UBP21, UGT75B2, WRKY41, XERICO, XRN4

Regulon: GT1 binding targets
Family: Trihelix
GEO sample: GSM1925676
